Disease: congenital bilateral absence of vas deferens
Species: Homo sapiens
Database: GenCC gene-disease validity submissions
Identifier: MONDO:0018801

Genes (2):
- CFTR (CF transmembrane conductance regulator): supportive (autosomal recessive, Orphanet) PMID:7539342 PMID:10651488
- ADGRG2 (adhesion G protein-coupled receptor G2): supportive (autosomal recessive, Orphanet) PMID:27476656
